Organism: Homo sapiens
Source: UniBind robust binding sites (part 2 of 5)
Method: ChIP-seq peaks with a well-placed motif match, within 1000 bases of a transcription start site; from most of the collection's experiments

Genes with a site, most supported first, continued:
C3AR1, NECAP1, ENSG00000279865, CLEC4A, LINC02449, AICDA, RIMKLB, M6PR, AC006581.1, LINC02367, AC009533.3, AC009533.4, LOC374443, LOC105369728, ENSG00000291107, CLEC2D, CLECL1P, CD69, CLEC2B, KLRF2, CLEC12A, CLEC7A, GABARAPL1, ENSG00000255958, KLRD1,
KLRK1, LINC02446, MAGOHB, STYK1, PRR4, AC134349.1, RNU7-60P, ENSG00000256237, LOC101929053, MANSC1, BORCS5, LOH12CR2, ENSG00000290048, CREBL2, GPR19, APOLD1, DDX47, EMP1, AC092112.1, ATF7IP, ENSG00000244573, ENSG00000290040, ENSG00000214772, H4C16, H2AJ,
ENSG00000289909, MGP, ERP27, ARHGDIB, PTPRO, EPS8, EEF1A1P4, AEBP2, PYROXD1, RECQL, GOLT1B, LDHB, ENSG00000285854, ENSG00000250166, LINC02955, BCAT1, ENSG00000278969, ENSG00000255921, LINC02909, IRAG2, DNAI7, ETFRF1, KRAS, AC087239.1, ENSG00000289928,
SSPN, AC023051.1, ENSG00000256640, ITPR2, ENSG00000247903, TM7SF3, MED21, C12orf71, AC092747.1, STK38L, BMAL2, ENSG00000290042, PPFIBP1, AC087257.1, ENSG00000274075, PTHLH, CCDC91, AC022364.1, FAR2, ERGIC2, CAPRIN2, LINC00941, AC010198.1, TSPAN11, ENSG00000226472,
ENSG00000290531, DDX11, DDX11-AS1, SINHCAF, FLJ13224, ENSG00000256159, DENND5B, DENND5B-AS1, ETFBKMT, ENSG00000276058, ENSG00000252204, ENSG00000255760, BICD1, BICD1-AS1, ENSG00000257643, YARS2, AC087588.3, AC087588.2, CPNE8, ENSG00000257718, ENSG00000270718, KIF21A, RPL7AP74, ABCD2, YAF2,
PPHLN1, ZCRB1, SNORA74, AC079684.1, PRICKLE1, TWF1, TMEM117, AC025253.2, PLEKHA8P1, ANO6, AC009248.2, ARID2, SCAF11, ENSG00000289046, SLC38A1, SLC38A2, SLC38A2-AS1, AC025031.4, ENSG00000278896, SLC38A4, PCED1B-AS1, RPAP3, ENSG00000257433, ENDOU, SLC48A1,
ENSG00000257488, AC121338.1, SENP1, PFKM, ASB8, ENSG00000258051, CCDC184, ZNF641, AC090115.1, KANSL2, AC117498.1, CACNB3, DDX23, ARF3, ENSG00000272822, WNT1, PRKAG1, RHEBL1, ENSG00000258017, TUBA1B, DNAJC22, MCRS1, PRPF40B, TMBIM6, NCKAP5L,
BCDIN3D-AS1, BCDIN3D, RACGAP1, SMARCD1, GPD1, COX14, AC074032.1, RNU6-769P, ATF1, TMT1A, ENSG00000289695, LETMD1, TFCP2, POU6F1, BIN2, GALNT6, SLC4A8, NR4A1, ATG101, KRT7-AS, KRT85, KRT18, KRT8, IGFBP6, SOAT2,
CSAD, ZNF740, ITGB7, RARG, ESPL1, AAAS, TARBP2, AC023509.3, ATF7, ATF7-NPFF, ATP5MC2, CALCOCO1, HOTAIR, ENSG00000251151, ENSG00000273049, MIR196A2, SMUG1, CBX5, HNRNPA1, ENSG00000289154, COPZ1, RN7SL744P, ENSG00000289854, GPR84, ZNF385A,
NCKAP1L, PDE1B, DCD, TESPA1, NEUROD4, ENSG00000290754, OR10P1, AC009779.5, TMT1B, BLOC1S1, ENSG00000258311, RDH5, CD63, CD63-AS1, Metazoa_SRP, PYM1, AC025162.2, DGKA, RAB5B, IKZF4, RPS26, AC034102.3, PA2G4, AC034102.7, ESYT1,
AC034102.6, MYL6B, MYL6, MYL6B-AS1, SMARCC2, AC073896.4, RNF41, COQ10A, CS, ENSG00000257303, PAN2, IL23A, STAT2, TIMELESS, SPRYD4, BAZ2A, ATP5F1B, SNORD59A, PTGES3, NACA, HSD17B6, PRIM1, ENSG00000278400, AC026120.3, NAB2,
STAT6, NXPH4, SHMT2, AC137834.2, COXFA4L2, R3HDM2, R3HDM2-DT, INHBC, GLI1, ARHGAP9, MARS1, ENSG00000287908, B4GALNT1, AGAP2-AS1, AGAP2, TSPAN31, CDK4, METTL1, EEF1AKMT3, TSFM, CTDSP2, GIHCG, LRIG3, LRIG3-DT, SLC16A7,
USP15, MIR6125, MIRLET7IHG, AC048341.2, MIRLET7I, LINC01465, ENSG00000290896, RXYLT1, SRGAP1, AC025576.1, XPOT, TBK1, AC135279.4, RASSF3-AS1, RASSF3, ENSG00000280320, TBC1D30, AC025262.4, LINC02454, LINC02425, RNA5SP362, TMBIM4, ENSG00000228144, IRAK3, GRIP1,
CAND1, DYRK2, IFNG-AS1, IFNG, ENSG00000251301, RAP1B, ENSG00000289173, SLC35E3, MDM2, ENSG00000257336, ENSG00000257818, YEATS4, CCT2, MIR3913-1, MIR3913-2, RAB3IP, RAB3IP-DT, MYRFL, CNOT2, PRANCR, ENSG00000289283, FAABTP, RAB21, CAPS2, GLIPR1L2,
GLIPR1, KRR1, PHLDA1, PHLDA1-AS1, ENSG00000257839, NAP1L1, OSBPL8, ENSG00000257526, ZDHHC17, PAWR, PPP1R12A, LINC01490, METTL25, CCDC59, AC091214.1, RASSF9, LOC100420011, DUSP6, AC024909.1, AC010201.3, ENSG00000139323, GALNT4, ENSG00000270344, POC1B-GALNT4, ENSG00000279939,
MRPL2P1, AC009522.1, LINC02392, AC025164.2, LINC01619, BTG1, ENSG00000245904, LINC02391, ENSG00000205056, MTCH2P2, PLEKHG7, ENSG00000256393, LOC105369908, NACAP8, AC138123.1, LINC02412, NUDT4, UBE2N, MRPL42, SOCS2, SOCS2-AS1, CRADD, PLXNC1, AC073655.2, CEP83,
CEP83-DT, KRT19P2, NDUFA12, NR2C1, FGD6, VEZT, ENSG00000241556, METAP2, NTN4, SNRPF, SNRPF-DT, LTA4H, ELK3, AC008149.1, ENSG00000287454, CDK17, AC007513.1, NEDD1, AC007656.2, ENSG00000257580, RNU4-41P, LINC02453, TMPO-AS1, APAF1, IKBIP,
BLTP3B, BLTP3B-DT, ACTR6, SPIC, ENSG00000258230, DRAM1, AC084398.2, RPL9P24, DRAM1-AS1, WASHC3, NUP37, PMCH, ENSG00000281344, IGF1, ENSG00000257254, C12orf42, ENSG00000257994, LINC02401, NT5DC3, ENSG00000257327, HSP90B1, TTC41P, MIR3652, TDG, UQCC6,
ENSG00000288744, HCFC2, GLT8D2, NFYB, TXNRD1, CHST11, ENSG00000279176, ENSG00000289557, SLC41A2, APPL2, AC078874.1, C12orf75-AS1, C12orf75, CASC18, POLR3B, RPL30P12, CRY1, AC078929.1, PWP1, RPL17P38, PRDM4, LOC196469, FICD, LINC01498, SART3,
SELPLG, MIR4496, RNU7-169P, CORO1C, SSH1, USP30, ENSG00000256262, ALKBH2, UNG, AC007637.1, TCHP, AC084876.1, ANKRD13A, ENSG00000280426, C12orf76, ATP2A2, ENSG00000289311, ANAPC7, GPN3, FAM216A, VPS29, RAD9B, ENSG00000278993, HVCN1, MIR6760,
SH2B3, BRAP, ACAD10, ENSG00000258373, NAA25, HECTD4, RPL6, PTPN11, OAS2, RASAL1, DRC10, TPCN1, PLBD2, AC009731.1, AC012157.2, MIR620, AC079384.2, MIR4472-2, MAP1LC3B2, SPRING1, RNFT2, FBXW8, TESC, ENSG00000258285, AC084291.1,
RFC5, WSB2, PEBP1, TAOK3, ENSG00000256311, PRKAB1, PRKAB1-AS1, CIT, BICDL1, RAB35, RAB35-AS1, GCN1, RPLP0, PXN-AS1, PXN, RNU4-2, SIRT4, TRIAP1, GATC, DYNLL1, SRSF9, NRAV, POP5, C12orf43, AC069209.1,
AC069209.2, P2RX4, LOC124903037, RNF34, KDM2B, RHOF, SETD1B, LINC01089, PSMD9, ENSG00000256950, AC069503.4, MLXIP, VPS33A, ENSG00000256861, CLIP1, ENSG00000289831, ZCCHC8, AC127002.2, RSRC2, CCDC62, HIP1R, ENSG00000280138, OGFOD2, ABCB9, ENSG00000256028,
MPHOSPH9, MTRFR, CDK2AP1, SBNO1, SBNO1-AS1, MIR8072, KMT5A, RILPL2, ENSG00000278861, RPL27P12, ENSG00000286092, ATP6V0A2, ENSG00000280300, DNAH10, ZNF664, ENSG00000274874, NCOR2, ENSG00000280097, SCARB1, DHX37, AACS, AC122688.2, ENSG00000256128, LINC02411, SLC15A4,
GLT1D1, AC135388.1, AC063926.1, RIMBP2, ENSG00000279581, ENSG00000279283, PUS1, ENSG00000255992, FBRSL1, PXMP2, POLE, ENSG00000256632, PGAM5, ANKLE2, CHFR, ENSG00000236617, ZNF26, ZNF891, ZNF10, ENSG00000121388, ENSG00000238132, TPTE2-AS1, MPHOSPH8, PSPC1, ZMYM5,
AL355001.2, ZMYM2, GJB2, ENSG00000279065, CRYL1, IFT88, LOC105370103, EEF1AKMT1, RNU4-9P, LATS2, SAP18, LOC124900339, ZDHHC20, MICU2, FGF9, ENSG00000289860, RPLP1P13, SACS, LINC00327, MTCO3P2, SPATA13, SPATA13-AS1, PARP4, CPAP, AMER2,
LINC00463, LINC01053, NUP58, AL590787.1, RNF6, AL138966.2, USP12, ENSG00000230641, RPL21, ENSG00000234772, ENSG00000275294, GTF3A, MTIF3, ENSG00000289827, LNX2, ENSG00000186184, ENSG00000247381, LINC00543, FLT3, PAN3, ENSG00000261485, POMP, ENSG00000289569, MTUS2-AS2, SLC7A1,
ENSG00000122043, ENSG00000232117, KATNAL1, LINC00427, LINC00426, AL353648.1, USPL1, HMGB1, ALOX5AP, FRY, ENSG00000237637, BRCA2, ZAR1L, N4BP2L1, N4BP2L2, PDS5B, KL, STARD13, AL627232.1, ENSG00000288767, AL139081.2, AL161891.1, NBEA, CCDC169, CCDC169-SOHLH2,
RFXAP, ALG5, EXOSC8, SUPT20H, ENSG00000225350, PROSER1, NHLRC3, LHFPL6, ENSG00000215483, ENSG00000230710, SUGT1P3, WBP4, KBTBD6, KBTBD6-DT, KBTBD7, MTRF1, ENSG00000214222, DGKH, AKAP11, ENSG00000233259, TNFSF11, EPSTI1, DNAJC15, AL162713.1, AL512506.1,
CCDC122, LACC1, ENSG00000226519, SMIM2-AS1, ENSG00000230731, TSC22D1, TSC22D1-AS1, NUFIP1, GPALPP1, GTF2F2, ENSG00000235366, CBY2, LCP1, LINC00563, RUBCNL, RNU2-6P, LRCH1, ESD, SUCLA2, SUCLA2-AS1, NUDT15, MED4, RB1, RB1-DT, ENSG00000287599,
RCBTB2, AL157813.1, ENSG00000289900, FNDC3A, AL161421.1, CDADC1, ENSG00000288743, CAB39L, SETDB2, PHF11, RCBTB1, ENSG00000176882, EBPL, KPNA3, AL136301.1, ENSG00000277752, ENSG00000176124, DLEU2, ENSG00000275559, ENSG00000276089, RNA5SP28, ENSG00000233672, RNASEH2B, GUCY1B2, FAM124A,
INTS6, INTS6-AS1, RPS4XP16, RNY1P6, DHRS12, ENSG00000231856, NEK3, CKAP2, CKAP2-DT, SUGT1, SUGT1-DT, MIR759, ENSG00000237092, ENSG00000276208, DIAPH3, DIAPH3-AS1, TDRD3, DACH1, BORA, MZT1, DIS3, PIBF1, KLF5, KLF12, COMMD6,
LMO7, LMO7-AS1, ENSG00000178734, CLN5, ENSG00000283208, FBXL3, MYCBP2-AS1, AC001226.1, LOC124903185, POU4F1, NDFIP2, NDFIP2-AS1, SPRY2, SLITRK1, MIR17HG, ENSG00000292285, ENSG00000289878, TGDS, CLDN10, DZIP1, DNAJC3, DNAJC3-DT, UGGT2, RAP2A, AL442067.3,
AL442067.1, FARP1, STK24, ENSG00000224418, RN7SKP9, GPR18, MIR623, ENSG00000285448, TM9SF2, ENSG00000280734, AL139035.2, CLYBL, CLYBL-AS2, TMTC4, ENSG00000289594, FGF14-IT1, FGF14-AS2, TPP2, TEX30, ERCC5, LINC00460, EFNB2, ENSG00000279157, TNFSF13B, MYO16,
LINC03082, LOC101927712, COL4A2-AS2, RAB20, NAXD, NAXD-AS1, ING1, ENSG00000290808, ARHGEF7, AL353704.1, ATP11A, ENSG00000274922, MCF2L, ENSG00000235280, ENSG00000289354, F10-AS2, LDHBP1, LAMP1, DCUN1D2, SLC9D1, ENSG00000289904, UPF3A, CHAMP1, OR4K13, TTC5,
AL356019.1, RNA5SP382, PIP4P1, RNASE11, RNASE11-AS1, ENSG00000259060, RPS26P9, ANG, ENSG00000259130, LOC101929718, RNASE13, NDRG2, ZNF219, AL161668.1, LINC00641, HNRNPC, RPGRIP1, SUPT16H, LOC107984643, METTL3, SALL2, ENSG00000256385, TRAV5, TRAV8-2, TRAV13-2,
TRAV18, TRAV22, TRAV31, TRAV26-2, TRAV40, TRD-AS1, TRDD3, TRAJ61, TRAJ60, TRAJ59, TRAJ57, TRAJ56, TRAJ54, TRAJ55, TRAJ53, TRAJ52, TRAJ50, TRAJ49, TRAJ48, TRAJ47, TRAJ46, TRAJ45, TRAJ44, TRAJ42, TRAJ41,
TRAJ35, TRAJ36, TRAJ34, TRAJ33, TRAJ32, TRAJ31, TRAJ30, TRAJ28, TRAJ26, TRAJ25, TRAJ24, TRAJ23, TRAJ22, TRAJ21, TRAJ20, TRAJ19, TRAJ17, TRAJ14, TRAJ13, TRAJ12, TRAJ11, TRAJ10, TRAJ9, TRAJ8, ENSG00000259003,
ENSG00000259054, DAD1, OXA1L, OXA1L-DT, REM2, PRMT5, PRMT5-DT, C14orf93, ACIN1, C14orf119, BCL2L2, PPP1R3E, PABPN1, NGDN, ZFHX2, AL135999.3, ENSG00000258887, DHRS4, DHRS4-AS1, DHRS4L1, NRL, PCK2, DCAF11, AL136295.2, EMC9,
RNF31, PSME2, ENSG00000259529, IRF9, REC8, IPO4, AL136295.17, CHMP4A, ENSG00000254692, MDP1, ENSG00000260669, DHRS1, NOP9, CIDEB, LTB4R, LTB4R2, NFATC4, KHNYN, CBLN3, CMA1, GZMB, ENSG00000258038, ENSG00000279032, G2E3, COCH,
AP4S1, STRN3, HECTD1, HEATR5A, HEATR5A-DT, DTD2, ENSG00000203546, RNU6-8, EGLN3, SPTSSA, CFL2, SRP54, ENSG00000258704, ENSG00000151327, PPP2R3C, PRORP, ENSG00000258790, RPL23AP70, PSMA6, AL133163.2, NFKBIA, BRMS1L, AL162311.3, MBIP, AL132857.1,
FOXA1, TTC6, SEC23A, SEC23A-AS1, TRAPPC6B, MIA2, MIA2-AS1, FBXO33, LOC105370460, RRAGAP1, DORIP1, ENSG00000258633, FKBP3, FANCM, MIS18BP1, RPS29, RN7SL1, RPL36AL, MGAT2, DNAAF2, KLHDC2, NEMF, RN7SL2, AL627171.1, ENSG00000282885,
ARF6, ENSG00000214900, SOS2, L2HGDH, DMAC2L, CDKL1, AL359397.1, MAP4K5, ATL1, SAV1, ENSG00000289866, ENSG00000288855, LOC105370489, NIN, LOC124900346, FRMD6, ENSG00000258537, GNG2, RTRAF, NID2, ERO1A, PSMC6, STYX, FERMT2, AL352979.4,
DDHD1, DDHD1-DT, RPS3AP46, BMP4, LOC124903317, GMFB, ENSG00000285774, GCH1, MAPK1IP1L, FBXO34, FBXO34-AS1, ENSG00000258469, AL158801.3, KTN1, TMEM260, AP5M1, EXOC5, NAA30, ACTR10, PSMA3, JKAMP, L3HYPDH, LRRC9, AL133299.1, DHRS7,
PPM1A, C14orf39, SIX1, SLC38A6, PRKCH, PRKCH-AS1, ENSG00000258989, LINC03033, LINC01303, HIF1A, ENSG00000258777, ENSG00000288928, HIF1A-AS3, SNAPC1, AL390816.1, LOC124900352, WDR89, LOC105370532, LOC124903437, SGPP1, SYNE2, ESR2, AL161756.1, MTHFD1, ENSG00000234911,
AKAP5, ZBTB25, ZBTB1, HSPA2, HSPA2-AS1, CHURC1-FNTB, CHURC1, GPX2, AL139022.2, MAX, AL355076.2, FUT8, ENSG00000276116, EIF1AXP2, GPHN, AL359232.1, PALS1, ATP6V1D, EIF2S1, TMEM229B, RDH11, RDH12, RPL7AP5, ENSG00000258623, AL133313.1,
ZFP36L1, ENSG00000289626, ACTN1, DCAF5, EXD2, SLC39A9, ERH, SUSD6, AL133445.2, SRSF5, LOC646548, SLC8A3, ENSG00000259033, ADAM21, SYNJ2BP, SYNJ2BP-COX16, ENSG00000274397, MED6, ENSG00000258689, MAP3K9, MAP3K9-DT, ENSG00000275630, AC004817.3, AC004817.1, SIPA1L1-AS1,
ENSG00000259079, SNORD56B, SIPA1L1, RGS6, AC004828.1, ENSG00000239544, ZFYVE1, RBM25, PSEN1, PAPLN, ENSG00000252839, ENSG00000258376, ENSG00000133961, RIOX1, PNMA1, PTGR2, ENSG00000258653, AC005520.5, BBOF1, ENTPD5, LIN52, ABCD4, AC005479.2, NPC2, ISCA2,
YLPM1, EIF2B2, ACYP1, ZC2HC1C, FOS, JDP2, ENSG00000259319, ENSG00000289918, BATF, FLVCR2, IFT43, AC016526.2, VASH1, ENSG00000258569, AF111169.3, ANGEL1, LINC01629, AC007686.4, IRF2BPL, AC007686.3, LINC02288, AC007686.2, CIPC, ENSG00000259164, TMEM63C,
AHSA1, VIPAS39, ALKBH1, SLIRP, SNW1, SLIRP-OT1, NRXN3, AC009396.1, CEP128, GTF2A1, GTF2A1-AS1, ENSG00000289442, LINC02328, ENSG00000259096, GALC, SPATA7, PTPN21, ZC3H14, EML5, TTC8, FOXN3, FOXN3-AS1, AL137230.1, TDP1, NRDE2,
CALM1, LINC02321, DGLUCY, GPR68, AL135818.1, CCDC88C, ENSG00000258446, PPP4R3A, LOC124903436, TC2N, TRIP11, RIN3, LGMN, UBR7, GON7, BTBD7, UNC79, AL132642.1, ASB2, OTUB2, DDX24, IFI27L1, SERPINA4, SERPINA5, DICER1,
AL356017.1, ENSG00000287111, ENSG00000275033, TCL1A, PAPOLA, ENSG00000260806, VRK1, LINC02325, LOC105370650, ENSG00000258511, BCL11B, ENSG00000289137, SETD3, CCNK, EML1, RNU1-47P, YY1, ENSG00000258982, WARS1, WDR25, RN7SKP92, LINC02314, AL137779.1, ENSG00000259161, DYNC1H1,
HSP90AA1, MOK, RCOR1, AL132801.1, TRAF3, EXOC3L4, MARK3, BAG5, COA8, ENSG00000256500, RNU4-68P, KLC1, ZFYVE21, ENSG00000270591, PPP1R13B, PPP1R13B-DT, AL132712.2, AL132712.1, MIR4710, ADSS1, ENSG00000279140, AL583810.3, GPR132, PACS2, BRF1,
CRIP1, ENSG00000257341, TEDC1, IGHA1, IGHJ6, IGHJ3P, IGHJ2P, IGHJ4, IGHJ5, IGHJ3, IGHD5-12, IGHD4-11, IGHD3-10, IGHD3-9, ENSG00000288730, ENSG00000254279, IGHV1-3, IGHVIII-5-1, IGHVIII-5-2, IGHV3-21, IGHVIII-26-1, IGHV7-27, IGHVIII-38-1, IGHV1-45, IGHV1-46,
IGHV3-48, IGHV3-52, IGHV3-63, IGHV3-72, IGHV5-78, MIR5195, IGHV4-80, IGHV7-81, CYFIP1, TUBGCP5, SNRPN, ENSG00000214265, SNURF, GOLGA8M, NSMCE3, AC107980.1, TJP1, MTMR10, ENSG00000259720, LINC02352, LINC03034, KLF13, RYR3-DT, AC009268.3, AVEN,
KATNBL1, EMC4, SLC12A6, NOP10, NUTM1, GOLGA8A, GOLGA8B, ZNF770, LOC105370764, ENSG00000289289, DPH6, DPH6-DT, ENSG00000261315, MEIS2, ENSG00000288808, TSLIG3B, RASGRP1, ENSG00000175779, LINC02915, LOC105370777, AC023908.1, ENSG00000259409, BMF, BUB1B, ENSG00000137843,
ANKRD63, PLCB2, AC013356.3, RPUSD2, KNL1, RAD51, RAD51-AS1, GCHFR, C15orf62, ENSG00000251161, CHAC1, INO80, EXD1, CHP1, OIP5, NUSAP1, LTK, RPAP1, LOC105370791, MGA, AC073657.1, MAPKBP1, SPTBN5, LOC105370792, AC039056.1,
PLA2G4D, TMEM87A, GANC, SNAP23, TTBK2, TMEM62, CCNDBP1, AC068724.1, LOC124903478, MAPDA, LCMT2, TP53BP1, MAP1A, RNU6-610P, RNU6-354P, ELL3, SERF2, MIR1282, MFAP1, GOLM2, ENSG00000289277, CTDSPL2, ENSG00000259595, EIF3J, SPG11,
PATL2, B2M, TRIM69, RNU1-78P, AC051619.6, SHF, AC051619.7, AC051619.8, GATM, AC025580.3, AFG2B, COXFA4L3, ENSG00000259354, BLOC1S6, ENSG00000260170, LOC105370802, LOC124900354, SLC12A1, MYEF2, CTXN2, DUT, DUT-AS1, FBN1, FBN1-DT, SHC4,
EID1, SECISBP2L, DTWD1, FAM227B, SLC27A2, GABPB1-IT1, GABPB1, ENSG00000244879, RNA5SP395, USP50, AC084756.1, TRPM7, LOC128092252, SPPL2A, ENSG00000273674, AP4E1, DMXL2, SCG3, LYSMD2, TMOD3, MAPK6, LEO1, ENSG00000289025, AC023906.2, ENSG00000259712,
ENSG00000259709, GNB5, ENSG00000259577, MYO5A, ARPP19, ATOSA, RSL24D1, RAB27A, AC018926.2, PIGB, PIGBOS1, DNAAF4, DNAAF4-CCPG1, PYGO1, ENSG00000285805, RFX7, TEX9, ENSG00000261823, ZNF280D, LINC03065, LINC00926, POLR2M, ALDH1A2, AC084781.1, SNORD3P1,
MINDY2, MINDY2-DT, SLTM, RNF111, LDHAL6B, GTF2A2, BNIP2, ENSG00000259238, ENSG00000240163, ICE2, RORA-AS1, ENSG00000259513, ENSG00000277413, RORA-AS2, VPS13C, ENSG00000259251, C2CD4A, TPM1, ENSG00000259498, LACTB, RPS27L, RAB8B, APH1B, AC007950.2, USP3,
USP3-AS1, SNX1, CIAO2A, PPIB, CSNK1G1, AC069368.2, SPG21, MTFMT, AC013553.3, ENSG00000259258, PDCD7, PARP16, RNU5A-1, IGDCC4, DPP8, HACD3, AC011939.2, DENND4A, ENSG00000289992, MEGF11, DIS3L, DIS3L-AS1, MAP2K1, SNAPC5, MIR4512,
ZWILCH, RPL4, ENSG00000259347, SMAD3, SMAD3-AS1, AAGAB, IQCH, C15orf61, IQCH-AS1, MAP2K5, MAP2K5-DT, ENSG00000260657, MIR4312, GLCE, KIF23, KIF23-AS1, RPLP1, ENSG00000245750, ENSG00000289525, TLE3, AC026583.1, AC048383.1, LINC02205, UACA, THAP10,
LRRC49, THSD4, CT62, MYO9A, SENP8, PARP6, HEXA, HEXA-AS1, ENSG00000260729, ARIH1, ENSG00000261423, BBS4, HIGD2B, ADPGK, ADPGK-AS1, CD276, STOML1, PML, STRA6, CCDC33, CCDC33-AS1, ENSG00000277718, ENSG00000286696, SEMA7A, UBL7,
UBL7-DT, LOC124900366, ENSG00000260103, AC012435.3, ARID3B, CLK3, AC100835.1, EDC3, CSK, MIR4513, FAM219B, PPCDC, PRMT2IP, ENSG00000261779, NEIL1, ENSG00000275645, MAN2C1, ENSG00000260274, SIN3A, AC105137.2, PTPN9, IMP3, AC105020.6, LOC101929408, TMEM266,
TMEM266-AS1, ETFA, HMG20A, PEAK1, ACSBG1, IREB2, PSMA4, CHRNA5, MORF4L1, CTSH, ENSG00000289561, MTHFS, AC015871.7, ST20-MTHFS, ENSG00000259642, ENSG00000288604, FDPSP9, LOC100420205, ENSG00000279719, ZFAND6, FAH, ENSG00000258010, MESD, ENSG00000277782, ENSG00000279834,
IL16, AC103858.1, ENSG00000286488, AC023034.1, MEX3B, RNU1-77P, ADAMTS7P1, ENSG00000290944, ENSG00000259637, SNHG21, AC105339.6, ENSG00000252690, WHAMM, RAMAC, C15orf40, ENSG00000260608, ENSG00000288850, MIR4515, HDGFL3, UBE2Q2P1, LINC00933, ENSG00000291028, ZSCAN2, ENSG00000176700, ENSG00000291159,
ENSG00000254779, LOC105370947, ZNF592, ENSG00000286505, PDE8A, ENSG00000291212, AKAP13, MIR7706, MRPS11, MRPL46, MIR7-2, MIR3529, ISG20, HAPLN3, ENSG00000260123, ABHD2, AC013565.3, POLG, POLG-DT, POLGARF, LOC105371031, RHCG, TICRR, KIF7, WDR93,
PEX11A, MESP2, MIR5094, ENSG00000259273, ZNF710, IDH2, GDPGP1, CIB1, ENSG00000284626, ZNF774, IQGAP1, CRTC3, LINC01585, BLM, CRTC3-AS1, RN7SL363P, FURIN, FES, UNC45A, HDDC3, RCCD1, PRC1-AS1, PRC1, SV2B, AC127520.1,
AC091544.7, FAM174B, AC106028.2, ENSG00000272888, ENSG00000289200, ENSG00000288872, RPL26P5, ENSG00000280304, LOC105370997, ENSG00000280048, ENSG00000259275, AC015660.5, MEF2A, LYSMD4, ADAMTS17, AC015712.7, AC019254.2, AC019254.1, CHSY1, SELENOS, SNRPA1, SNRPA1-DT, PCSK6, PCSK6-AS1, AC090164.3,
TM2D3, ENSG00000289028, TARS3, RN7SL209P, ENSG00000226942, MPG, LUC7L, FAM234A, NME4, DECR2, RAB11FIP3, AL023881.1, MCRIP2, RHBDL1, ENSG00000279441, STUB1, WDR24, Z92544.2, UBE2I, BAIAP3, TSR3, GNPTG, UQCC4, CCDC154, AL031600.3,
AL031705.1, MAPK8IP3-AS1, NME3, EME2, MRPS34, NUBP2, SPSB3, MSRB1, RPS2, ENSG00000255198, SNORA78, SYNGR3, AC005606.2, PKD1, MIR3180-5, MLST8, ECI1, RNPS1, ENSG00000260778, TEDC2-AS1, ATP6V0C, ENSG00000259784, SRRM2, SRRM2-AS1, LOC101929566,
FLYWCH2, ENSG00000289222, FLYWCH1, PAQR4, ENSG00000289281, HCFC1R1, THOC6, BICDL2, LOC100128770, ZNF205, AC108134.2, AJ003147.1, OR1F1, OR1F2P, ZNF200, LINC00921, ENSG00000290183, ZNF263, TIGD7, ZNF75A, AC025283.2, NAA60, ZNF597, ENSG00000263212, IFT38,
AC006111.1, DNASE1, CREBBP, LOC105371062, ENSG00000288935, GLIS2, PAM16, CORO7-PAM16, CORO7, DNAJA3, AC012676.3, HMOX2, NMRAL1, CDIP1, UBALD1, MGRN1, ENSG00000261442, NUDT16L1, ZNF500, ENSG00000285952, UBN1, GLYR1, ALG1, ENSG00000140650, TMEM186,
USP7, AC087190.2, HAPSTR1, AC087190.3, GRIN2A, ATF7IP2, NUBP1, ENSG00000289073, CIITA, AC133065.1, CLEC16A, AC007014.2, MIR548H2, LITAF, ZC3H7A, RSL1D1, ENSG00000263307, GSPT1, TNFRSF17, SNX29, NPIPB2, ENSG00000241641, AC007601.2, LOC124900383, AC131391.1,
AC010333.3, CPPED1, SHISA9, ENSG00000262801, MIR193BHG, MIR193B, MIR365A, PDXDC1, NTAN1, MARF1, NDE1, MIR484, CEP20, ABCC1, ENSG00000261448, ENSG00000279620, AC009152.3, ARL6IP1, ENSG00000260342, SMG1, ENSG00000260352, TMC7, COQ7, COQ7-DT, ENSG00000260430,
SYT17, TMC5, CCP110, VPS35L, IQCK, KNOP1, ENSG00000263237, ACSM1, REXO5, ERI2, LYRM1, DCUN1D3, AF001550.1, AC092338.1, AC127459.1, COG7, LOC124903667, AC008870.1, PLK1, PRKCB, MIR1273H, LINC01567, ARHGAP17, LINC02175, LOC100421173,
ZKSCAN2, ZKSCAN2-DT, NSMCE1, NSMCE1-DT, IL21R, IL21R-AS1, KATNIP, GTF3C1, LOC124900376, XPO6, APOBR, IL27, SGF29, AC020765.2, ATXN2L, AC145285.6, SH2B1, TUFM, ATP2A1, RABEP2, ENSG00000103472, ENSG00000284671, SPN, QPRT, RN7SKP127,
C16orf54, AC009133.3, AC009133.4, MAZ, AC009133.2, ENSG00000280607, PRRT2, ENSG00000238045, ENSG00000280893, ENSG00000281348, MVP, CDIPT, CDIPTOSP, AC120114.2, KCTD13, ENSG00000247735, TAOK2, HIRIP3, INO80E, ALDOA, AC093512.1, PPP4C, TBX6, CORO1A, ENSG00000261416,
TBC1D10B, ZNF48, SEPTIN1, DCTPP1, SEPHS2, ITGAL, ZNF768, ENSG00000278922, ZNF747, ZNF747-DT, ENSG00000261459, ZNF688, AC002310.2, ZNF785, AC093249.2, ENSG00000260678, SRCAP, SRCAP-AS1, RNF40, CFAP119, MIR762HG, MIR4519, FBXL19, FBXL19-AS1, ORAI3,
ENSG00000261487, HSD3B7, STX4, ZNF668, ZNF646, BCKDK, PYDC1, ITGAM, ENSG00000289930, ITGAX, ITGAD, ARMC5, AC074050.2, CLUHP3, KRABD5, ZNF267, AC092325.1, ENSG00000260746, VPS35, ORC6, MYLK3, GPT2, NETO2, PHKB, ITFG1,
LOC100420642, ENSG00000259918, AC096996.3, ABCC12, LONP2, SIAH1, N4BP1, ENSG00000289119, ZNF423, CNEP1R1, HEATR3, ENSG00000259843, ENSG00000279356, AC007610.5, AC007610.2, TENT4B, LOC124900375, ENSG00000260031, ADCY7, NKD1, ENSG00000205414, ENSG00000260249, SNX20, NOD2, CYLD,
CYLD-AS1, MIR3181, LINC02168, LINC02128, CHD9, RBL2, AKTIP, ENSG00000288801, RPGRIP1L, FTO, CES1, ENSG00000261439, OGFOD1, NUDT21, BBS2, HERPUD1, AC012181.2, AC012181.1, NLRC5, CFAP69P1, CPNE2, ENSG00000260148, ARL2BP, PLLP, CCL22,
CX3CL1, DOK4, CCDC102A, ADGRG5, ENSG00000260828, LOC388282, USB1, ZNF319, MMP15, CFAP20, ENSG00000260927, RNU6-103P, SETD6, ENSG00000289004, BEAN1-AS1, AC010542.2, ENSG00000260851, TK2, AC010542.4, CKLF, CKLF-CMTM1, CMTM2, CMTM3, DYNC1LI2, DYNC1LI2-DT,
CIAO2B, CES2, PHAF1, NOL3, E2F4, FBXL9P, TMEM208, FHOD1, PLEKHG4, LRRC36, ZDHHC1, ATP6V0D1, ATP6V0D1-DT, AC027682.2, AC027682.3, ENSG00000280214, GFOD2, TSNAXIP1, RANBP10, CENPT, THAP11, NUTF2, PSMB10, DPEP2, NFATC3,
AC020978.6, ENSG00000279621, AC020978.5, AC020978.4, SLC7A6, RNU6-1262P, SLC7A6OS, PRMT7, ENSG00000279693, SMPD3, AC099521.3, TANGO6, HAS3, SNTB2, NIP7, COG8, NFAT5, MIR1538, NQO1, NQO1-DT, WWP2, EXOSC6, AARS1, DDX19B, ST3GAL2,
ENSG00000260156, VAC14, CMTR2, LOC102723786, ZNF23, ENSG00000247324, ZNF19, AP1G1, ATXN1L, AC009127.1, ZNF821, IST1, PMFBP1, ZFHX3-AS1, LINC01572, PSMD7, PSMD7-DT, AC009053.2, PDPR2P, GLG1, RFWD3, TMPOP2, WDR59, ZNRF1, AC099508.1,
CTRB1, AC009054.2, CFDP1, AC009163.7, TMEM170A, ENSG00000261717, CHST6, ENSG00000262583, AC025287.3, KARS1, ENSG00000166848, NUDT7, WWOX, ENSG00000279991, ENSG00000260479, LOC101928230, ENSG00000279378, LINC01227, CDYL2, CMC2, CENPN, ENSG00000286221, GAN, ENSG00000289067, AC099524.1,
ENSG00000289733, ENSG00000197943, SDR42E1, MPHOSPH6, ENSG00000261029, LOC101928446, AC040169.3, HSDL1, DNAAF1, TAF1C, MEAK7, ENSG00000261471, KLHL36, ZDHHC7, LINC02139, AC092275.1, GSE1-AS1, GSE1, CLMB, ENSG00000279907, IRF8, MIR6774, ENSG00000268804, AC092723.5, AC092723.4,
AC092723.3, C16orf95, C16orf95-DT, FBXO31, MAP1LC3B, KLHDC4, ENSG00000260498, AC126696.1, BANP, CYBA, MVD, SNAI3-AS1, RNF166, PIEZO1, TRAPPC2L, LOC101927793, AC135782.3, ZNF778, ZNF778-DT, ANKRD11, AC092120.1, ENSG00000197912, RPL13, CPNE7, CHMP1A,
SPATA33, SPATA2L, VPS9D1, ZNF276, FANCA, MC1R, ENSG00000198211, DEF8, DBNDD1, PRDM7, LIAT1, LOC105371430, AC015853.1, VPS53, GLOD4, AC087392.5, TIMM22, ENSG00000235361, ENSG00000262777, CRK, MYO1C, INPP5K, SLC43A2, RILP, MIR22HG,
RPA1, SMYD4, RTN4RL1-AS1, ENSG00000262810, ENSG00000278941, SMG6, SRR, ENSG00000212163, ENSG00000275084, SGSM2, TSR1, ENSG00000289388, METTL16, RN7SL33P, PAFAH1B1, CLUH, RAP1GAP2-AS1, TRPV3, CTNS, SHPK, ENSG00000262304, P2RX5, P2RX5-TAX1BP3, HASPIN, NCBP3,
P2RX1, ATP2A3, ZZEF1, CYB5D2, AC087292.1, RN7SL774P, SPNS3, PELP1, PELP1-DT, ARRB2, MED11, CHRNE, GP1BA, RNF167, SLC25A11, CAMTA2, AC004771.3, ENSG00000262678, ENSG00000227495, ZFP3, ZFP3-DT, ZNF232, ZNF232-AS1, ZNF594, ZNF594-DT,
NUP88, RPAIN, C1QBP, DERL2, MIS12, NLRP1, PIMREG, TXNDC17, KIAA0753, LOC122526780, MED31, C17orf100, ENSG00000215067, RNASEK, RNASEK-C17orf49, BACC1, MIR497, MIR195, SLC16A13, ASGR2, ENSG00000289977, DLG4, PHF23, GABARAP, CLDN7,
ENSG00000262302, EIF5A, NEURL4, ENSG00000224647, ACAP1, KCTD11, TMEM95, AC026954.3, NLGN2, TMEM256, ENSG00000262481, TMEM102, FGF11, CHRNB1, ZBTB4, ENSG00000181222, TNFSF12, TNFSF12-TNFSF13, EIF4A1, ENSG00000264772, CD68, SHBG, SAT2, WRAP53, TP53,
ENSG00000288748, ENSG00000288929, CYB5D1, NAA38, RNF227, GUCY2D, AC129492.2, ENSG00000288993, PER1, VAMP2, ENSG00000263620, MIR4521, BORCS6, ENSG00000271002, AURKB, LINC00324, SLC25A35, ODF4, RPL26, ENSG00000263809, ENSG00000288750, NDEL1, MYH10, PIK3R6, PIK3R5,
PIK3R5-DT, AC002091.1, AC087501.3, USP43, AC118755.2, GAS7, AC005323.1, SCO1, ADPRM, AC015908.2, ENSG00000289964, ZNF18, ENSG00000289910, ELAC2, COX10, COX10-DT, PMP22, ZSWIM7, TTC19, NCOR1, PIGL, UBB, TRPV2, AC093484.2, SNHG29

Transcription factor: RUNX3 (RUNX family transcription factor 3)
